Gene set: EGF-like domain, extracellular
Species: Homo sapiens
Database: Enrichr library InterPro Domains 2019
Set type: genes whose proteins contain a domain or belong to a family
Resource: https://www.ebi.ac.uk/interpro/

Genes (15):
- ITGB6 (integrin subunit beta 6)
- TENM4 (teneurin transmembrane protein 4)
- ATRNL1 (attractin like 1)
- ITGB7 (integrin subunit beta 7)
- ITGB1 (integrin subunit beta 1)
- TNXB (tenascin XB)
- ITGBL1 (integrin subunit beta like 1)
- ITGB4 (integrin subunit beta 4)
- ITGB8 (integrin subunit beta 8)
- ITGB3 (integrin subunit beta 3)
- EGFL7 (EGF like domain multiple 7)
- ADAM11 (ADAM metallopeptidase domain 11)
- TNC (tenascin C)
- ADAM22 (ADAM metallopeptidase domain 22)
- TNR (tenascin R)
